Organism: Homo sapiens
Source: Enrichr library MAGMA Drugs and Diseases
Set type: genes mapped to variants associated with a trait
Resource: https://github.com/nybell/drugsets/tree/main/DATA/GENESETS

Genes (18):
FGF1, NFE2L2, EGFR, IKBKE, NPC1, GAA, IL3, AR, PDE4C, RAB9A, PDE4D, TBK1, S100A12, S100A13, PDE4A, PDE4B, PKM, HSP90AA1

Set: Allergic Rhinitis
